Organism: Homo sapiens
Source: Probes & Drugs

Targets (35):
- ADRB3 (adrenoceptor beta 3): biochemical pActivity 5.15
- AKR1C3 (aldo-keto reductase family 1 member C3): biochemical pActivity 4.74
- ALB (albumin): biochemical pActivity 4.14
- ALOX5 (arachidonate 5-lipoxygenase): biochemical pActivity 4.77
- ASIC1 (acid sensing ion channel subunit 1): blocker
- BCL2 (BCL2 apoptosis regulator): modulator
- CASP4 (caspase 4): biochemical pActivity 5.06
- CASP5 (caspase 5): biochemical pActivity 5.09
- CASP9 (caspase 9): biochemical pActivity 5.31
- CFTR (CF transmembrane conductance regulator): inhibitor
- CXCL8 (C-X-C motif chemokine ligand 8): inhibitor
- CXCR1 (C-X-C motif chemokine receptor 1): inhibitor
- CXCR2 (C-X-C motif chemokine receptor 2): inhibitor
- CYP2C9 (cytochrome P450 family 2 subfamily C member 9): biochemical pActivity 4.3
- DHRS9 (dehydrogenase/reductase 9): biochemical pActivity 4.0
- ESR1 (estrogen receptor 1): biochemical pActivity 4.67
- FABP1 (fatty acid binding protein 1): biochemical pActivity 4.32
- FABP2 (fatty acid binding protein 2): binding agent
- GP1BA (glycoprotein Ib platelet subunit alpha): inducer
- HTR2A (5-hydroxytryptamine receptor 2A): biochemical pActivity 5.38
- LMNA (lamin A/C): biochemical pActivity 8.25
- NFKB1 (nuclear factor kappa B subunit 1): biochemical pActivity 6.65
- NR1I3 (nuclear receptor subfamily 1 group I member 3): biochemical pActivity 4.96
- PPARA (peroxisome proliferator activated receptor alpha): activator
- PPARG (peroxisome proliferator activated receptor gamma): activator
- PTGDS (prostaglandin D2 synthase): biochemical pActivity 4.89
- PTGS1 (prostaglandin-endoperoxide synthase 1): inhibitor; biochemical pActivity 5.52; cellular pActivity 5.57
- PTGS2 (prostaglandin-endoperoxide synthase 2): inhibitor; biochemical pActivity 5.87; cellular pActivity 5.48
- RARB (retinoic acid receptor beta): cellular pActivity 5.12
- S100A7 (S100 calcium binding protein A7): inducer
- SLC22A20P (solute carrier family 22 member 20, pseudogene): cellular pActivity 5.96
- SLC22A6 (solute carrier family 22 member 6): cellular pActivity 5.1
- SLC36A1 (solute carrier family 36 member 1): inhibitor
- SLC5A8 (solute carrier family 5 member 8): inhibitor; biochemical pActivity 4.2
- THBD (thrombomodulin): inducer

Compound: IBUPROFEN
